# subacute myeloid leukemia

Organism: Homo sapiens
Source: Harmonizome dataset DISEASES Text-mining Gene-Disease Association Evidence Scores
Set type: disease
Association: gene-disease associations from automated text-mining of biomedical literature
Measurement: association by text-mining

Genes (18):
BCR, SETBP1, CSF3R, TNK2, JAK1, IGLV2-14, PGM1, PDGFRA, ABL1, GP1BA, ASXL1, PDGFRB, JAK2, FLT3, EVPL, AGO2, CD163, CSF3
